Transcription factor: ZNF337 (zinc finger protein 337)
Species: Homo sapiens
Database: ChEA3 tissue library, adipose
Content: genes co-expressed with the factor in samples of this tissue

Co-expressed genes (300):
CAPN3, BMS1P3, RP4-777O23.3, HCG27, GFOD3P, RP11-295P9.13, RP11-141C7.2, ZNF550, SEC16B, CELF6, RP11-551L14.8, SMIM10L2A, KIZ, NUP210P3, GOLGA8M, SSUH2, SAPCD1, AC007875.2, PPIEL, RP11-403P17.5, CYP4F60P, AGAP4, AC010547.9, AF011889.5, CTD-2104P17.1,
GUCY2C, AC068279.3, CTD-2649C14.1, WEE2, PCBP2, RP11-392E22.9, AGAP10P, SPDYE18, ERVK3-1, ZNF839, ATP6AP1L, XXBAC-BPG181B23.6, RP11-248C1.3, ZFP90, KIAA0040, RNASE7, LRRC7, MS4A15, VPS11, ACSM4, RP11-506K19.1, PRSS51, AC016582.2, RP13-33H18.1, RP11-369J21.13,
TRGV4, RP11-119J18.1, ULK4P1, BP-2171C21.2, CHMP4A, ZFP92, FAM187B2P, CD99P1, RP11-213G2.1, CYP4F25P, AGAP5, FAM238A, AC009120.3, TMEM265, LILRA4, TRGV3, RP11-182J1.14, RP11-106M3.2, PPP1R2, RP11-392E22.5, HMGN2P15, CFAP47, PIK3R6, RPL23AP1, AGAP13P,
ERLEC1P1, ASRGL1, RP11-303G3.6, OR7E13P, PFN1P4, CTXND1, RP11-23J9.7, RP11-508N22.9, RP11-402G3.5, SIGLEC22P, OR8T1P, TRGV2, RP11-382B18.5, RFPL2, IFITM4P, RP11-574K11.31, COCH, ANTXRLP1, TRIM31, CLCA4, RP11-113C12.4, RP11-848G14.2, LRRC37BP1, CR848007.2, RFPL3S,
INHCAP, CIMIP6, NBPF5P, AC073464.7, CEP164P1, HCG22, BRINP3, TRGV1, ZNF705A, RP11-84A14.6, CALCB, SLC39A12, ENPP7P2, SULT1A3, HSFY2, FAM25A, CEACAM20, CTD-2285G11.1, CTD-2313N18.7, AC144568.4, AC007272.3, PFN1P6, FAM3D, RP11-403I13.9, PTMAP4,
RP11-403I13.4, RP13-210D15.4, RP11-77K12.5, RP11-6L6.2, CDH9, CYP4A26P, AC004381.8, SPINK7, CASP8AP2, PARP4P3, GRM5, UGT2B17, ANOS2P, ZNF705EP, RP3-465N24.5, GLUD1P6, SDHAP1, OBI1, PPP1R2P1, C3orf85, CALML3, ACMSD, DEFB109B, ANKRD62P1, FAM91A1,
CTC-295J13.3, CPLX3, SCAMP1, LGALS9DP, DEFB109A, ALPI, RP11-343C2.7, GPR79P, ARSLP1, DPPA2P4, RPS21P4, MGAM2, GLUD1P2, AF001550.9, SERTM2, CLVS2, RP11-586K12.13, YTHDF3, ENPP7P1, RP11-795F19.5, TPTE2P5, MRPL35P3, ACSM5P1, RP11-885B4.2, RP11-433C9.3,
MT1X, CYP4A27P, DEFB109D, RP11-672F9.1, PGBD4P3, KRTAP5-2, ZCCHC12, CTD-2207L17.1, RP11-15B24.3, RP11-157L3.6, RP11-404P21.9, CDK3, RFPL1, PFN1P3, DUXAP8, RP11-123K3.4, SI, UBE2L2, XX-FW81066F1.2, RP11-193F5.4, CHRM1, LA16C-60H5.7, OR6F1, OR52H2P, ENPP7P4,
RP11-402G3.3, HNRNPA1P7, AP005242.1, RP11-6B6.3, CTD-2666L21.1, OR3A3, ANKRD18CP, GJA5, RP5-937E21.8, RP11-474N8.9, RPL23AP64, FAM25BP, RP11-454P7.3, PLGLB2, RP1-37E16.12, CCDC196, RPL7P42, RP11-848P1.9, APOA4, RP11-613H2.1, RAB40AL, UBXN8, NUS1P2, ENPP7P3, DASS-23B5.1,
UPK1A, ANG, FSTL5, RP11-605P22.1, AC129778.2, RP11-553K23.2, ZP3RP, AC025263.3, NBEAP3, KRT18P12, AC000095.12, LCT, RP11-23J9.6, LY6D, RNASE3, RP3-391O22.3, RP11-64D22.5, MICE, HMGB3P20, KCNK4, PTP4A1P6, KLRA1P, RP11-119D9.4, RP11-330M2.4, GS1-259H13.13,
MIPEPP3, RPL23AP34, SERPINA15P, GPR61, RP13-210D15.9, RP11-756A22.7, RP11-741G21.1, DEFB131A, CCDC175, HMGN2P27, RP11-1223D19.2, COX7BP2, CTD-2547E10.6, OR2A4, RNASE2, MRPL42P4, MBL3P, RP11-343C2.9, SPTLC1P1, PZP2P, AC005154.7, KCNJ10, CTNNA2, AC005779.2, RP11-574E24.3,
AP000347.4, GLYCAM1, AC007283.4, ZNF137P, RPS10P14, CTB-167G5.6, RP4-614O4.11, BBOF1, NDP, RNY4P13, HMGN2P38, LAMP5, RP11-353N4.5, TRIM26BP, GIMD1, CTXN2, MT1DP, RAB28P5, TDH, FAM91A3P, UBE2Q2P6, INCA1, OR2A1, PKD1L3, CSPG4P5
